MYRICETIN
Homo sapiens, Harmonizome dataset DGIdb Drug Targets 2026

A hexahydroxyflavone that is flavone substituted by hydroxy groups at positions 3, 3', 4', 5, 5' and 7. It has been isolated from the leaves of Myrica rubra and other plants. (Chemical Entities of Biological Interest Ontology, CHEBI_18152)

Link: https://dgidb.org/results?searchType=drug&searchTerms=MYRICETIN
Set type: drug
Association: protein-drug associations by data aggregation and curation
Measurement: association by data aggregation

Genes (43):
FGF22 APOBEC3A CASP7 GPR35 ALPG CASP6 TOP2A ALPL RAPGEF3 CYP1B1 CYP1A1 RAPGEF4 L3MBTL1 APOBEC3G TOP1 INSR GLS THPO WRN BLM MPHOSPH8 PIK3CA ALOX15 RECQL POLH
APEX1 POLB CBX1 PLK1 FEN1 POLI HPGD POLK KDM4E BAZ2B ALDH1A1 HSD17B10 CYP2C9 MAPT KDM4A CYP2C19 CYP1A2 EHMT2
